TMTC2 (Homo sapiens): relations recorded in curated interaction databases

TMTC2 interacts with CDH1 (IntAct/BioGRID) [PMID 34591612]; CDHR2 (BioGRID) [PMID 33961781]; CUL3 (IntAct/BioGRID) [PMID 21145461]; DDX39A (BioGRID) [PMID 32393512]; GGH (BioGRID) [PMID 33961781]; PCDHB11 (IntAct/BioGRID) [PMID 28514442, 33961781]; PCDHB3 (BioGRID) [PMID 33961781]; PCDHB7 (BioGRID) [PMID 33961781]; PCDHGB1 (IntAct/BioGRID) [PMID 28514442, 33961781]; PTBP3 (IntAct) [PMID 22575643]; RIGI (BioGRID) [PMID 32513696]; SDF2L1 (BioGRID) [PMID 33961781]; TGOLN2 (BioGRID) [PMID 35696571]; TMEM106A (BioGRID) [PMID 33961781]; VIRMA (BioGRID) [PMID 29507755].